Gene list: Basisphenoid Bone Foramen MP:0004463
Species: Mus musculus
Database: Enrichr library MGI Mammalian Phenotype Level 4 2024
Set type: genes associated with a phenotype
Resource: http://www.informatics.jax.org/

Genes (17):
Ssr2, Bmper, Cdon, Nsun2, Arl6, Pkdcc, Brd2, Gli3, Bmp7, Tcf7l2, Tmem107, Adamts3, Coro1c, MORC2, Sh3pxd2a, Otx2, Hmgxb3
